Relations of Homo sapiens RPS6KL1 in MSigDB transcription factor motif sets, through Pathway Commons

RPS6KL1 has its expression controlled by HAND1; MAZ; ZEB1.